microRNA: gga-miR-1648-3p
Species: Gallus gallus
Database: miRDB v6.0
Method: targets predicted by MirTarget, scored from 50 to 100; a score above 80 is most likely real

Predicted targets, score 80 to 90 (21):
- SLCO2A1 (solute carrier organic anion transporter family member 2A1)
- CEP170 (centrosomal protein 170)
- NAAA (N-acylethanolamine acid amidase)
- FEZF2 (FEZ family zinc finger 2)
- SARM1 (sterile alpha and TIR motif containing 1)
- WARS (tryptophanyl-tRNA synthetase)
- METTL14 (methyltransferase like 14)
- ATPSCKMT (ATP synthase c subunit lysine N-methyltransferase)
- ADRA2C (adrenoceptor alpha 2C)
- CRKL (CRK like proto-oncogene, adaptor protein)
- TPRN (taperin)
- SORBS1 (sorbin and SH3 domain containing 1)
- TAOK1 (TAO kinase 1)
- LOC101751418 (protein FAM47E)
- DHCR24 (24-dehydrocholesterol reductase)
- KCNT2 (potassium sodium-activated channel subfamily T member 2)
- SLC38A6 (solute carrier family 38 member 6)
- SEC31B (SEC31 homolog B, COPII coat complex component)
- AMPD3 (adenosine monophosphate deaminase 3)
- LOC776275 (UPF0444 transmembrane protein C12orf23 homolog)
- RAB23 (RAB23, member RAS oncogene family)

Predicted targets, score 90 to 100 (10):
- UGT8 (UDP glycosyltransferase 8)
- VCL (vinculin)
- RXFP2 (relaxin/insulin-like family peptide receptor 2)
- ZNF346 (zinc finger protein 346)
- LOC422926 (uncharacterized LOC422926)
- SLC7A10 (solute carrier family 7 member 10)
- BEND4 (BEN domain containing 4)
- CNOT6L (CCR4-NOT transcription complex subunit 6 like)
- ATVR1 (serine/threonine-protein kinase receptor)
- SPRY4 (sprouty RTK signaling antagonist 4)

Transcript models since retired from RefSeq, score 80 or more (66):
XM_004935124, XM_015276619, XM_015280803, XM_015280804, XM_015280805, XM_015280806, XM_015280807, XM_015282247, XM_015284829, XM_015286255, XM_015286256, XM_015286257, XM_015286258, XM_015286259, XM_015286260, XM_015287152, XM_015287855, XM_015288456, XM_015288470, XM_015288471, XM_015288472, XM_015288473, XM_015288475, XM_015288476, XM_015288477,
XM_015288478, XM_015288480, XM_015288481, XM_015288482, XM_015288484, XM_015288485, XM_015288486, XM_015288487, XM_015288488, XM_015288489, XM_015288490, XM_015288491, XM_015288492, XM_015288493, XM_015288494, XM_015288495, XM_015288496, XM_015288497, XM_015288498, XM_015288499, XM_015288500, XM_015288504, XM_015288508, XM_015288509, XM_015288510,
XM_015288511, XM_015288514, XM_015288515, XM_015288518, XM_015288520, XM_015290127, XM_015290131, XM_015290132, XM_015290133, XM_015290134, XM_015294245, XM_015294246, XM_015294701, XM_015299835, XM_015300315, XM_423762
